Organism: Homo sapiens
Source: miEAA, MNDR precursor

microRNAs (1):
- hsa-mir-126

microRNA set: Coxsackievirus infection
